sulfonate dioxygenase activity
Schizosaccharomyces pombe, Gene Ontology annotations

Catalysis of the reaction: sulfonate + 2-oxoglutarate + O2 = sulfite + aminoacetaldehyde + succinate + CO2.

Identifier: GO:0000907
Synonyms: sulfonate/alpha-ketoglutarate dioxygenase activity; sulphonate dioxygenase activity
Parent terms: is a 2-oxoglutarate-dependent dioxygenase activity
Aspect: molecular function
Evidence codes: ISO sequence orthology

Genes annotated directly (1):
- SPBC460.04c: enables, ISO
